NONHSAG010023
Homo sapiens, miEAA, NPInter mature

microRNAs (3):
- hsa-miR-376b-3p
- hsa-miR-376a-3p
- hsa-miR-214-5p
